Gene list: t-tubule
Species: Homo sapiens
Database: Harmonizome dataset GO Cellular Component Annotations 2015
Description: Invagination of the plasma membrane of a muscle cell that extends inward from the cell surface around each myofibril. The ends of T-tubules make contact with the sarcoplasmic reticulum membrane. (Gene Ontology, GO_0030315)
Link: http://amigo.geneontology.org/amigo/term/GO:0030315
Set type: cellular component

Genes (39):
SLC30A1 AKAP6 KCNJ11 CAV3 KCNJ2 SCN2A CACNA1S AQP4 SCN5A KCNN2 DYSF ANK2 ADRA1A CASQ1 EDNRA SLC2A4 KCNJ3 EZR SLC9A1 SLC8A1 AHNAK SRI CACNB1 BIN1 TGFB3
ATP1A2 CAPN3 SCN1B AHNAK2 RTN2 SCN1A RDX PPP3CB RYR1 ANK3 ATP2B4 NOS1AP CACNA2D1 ATP1A1
